Organism: Homo sapiens
Source: Enrichr library lncHUB lncRNA Co-Expression
Set type: genes whose expression correlates most with the named gene across public RNA-seq samples
Resource: https://amp.pharm.mssm.edu/lnchub/

Genes (100):
- AFAP1L2 (actin filament associated protein 1 like 2)
- AFF1 (ALF transcription elongation factor 1)
- ALDH9A1 (aldehyde dehydrogenase 9 family member A1)
- APH1B (aph-1B gamma-secretase subunit)
- ARMCX2 (armadillo repeat containing X-linked 2)
- ATP8A1 (ATPase phospholipid transporting 8A1)
- BBS1 (Bardet-Biedl syndrome 1)
- BEX4 (brain expressed X-linked 4)
- BORCS7 (BLOC-1 related complex subunit 7)
- C16orf46 (chromosome 16 open reading frame 46)
- C22orf39 (chromosome 22 open reading frame 39)
- CITED2 (Cbp/p300 interacting transactivator with ED-rich tail 2)
- CLN5 (CLN5 lysosomal BMP synthase)
- CMTM4 (CKLF like MARVEL transmembrane domain containing 4)
- CPQ (carboxypeptidase Q)
- CYRIA (CYFIP related Rac1 interactor A)
- DIO2 (iodothyronine deiodinase 2)
- DRC11 (dynein regulatory complex subunit 11)
- ENTREP1 (endosomal transmembrane epsin interactor 1)
- FAM167A (family with sequence similarity 167 member A)
- FBXL17 (F-box and leucine rich repeat protein 17)
- FBXL3 (F-box and leucine rich repeat protein 3)
- FOXE1 (forkhead box E1)
- FRMD3 (FERM domain containing 3)
- GAL3ST3 (galactose-3-O-sulfotransferase 3)
- GINM1 (glycosylated integral membrane protein 1)
- GOLM2 (golgi membrane protein 2)
- GRAMD2B (GRAM domain containing 2B)
- GRIN2C (glutamate ionotropic receptor NMDA type subunit 2C)
- HDHD2 (haloacid dehalogenase like hydrolase domain containing 2)
- HHEX (hematopoietically expressed homeobox)
- HIRA (histone cell cycle regulator)
- ID4 (inhibitor of DNA binding 4)
- INPP5J (inositol polyphosphate-5-phosphatase J)
- IPCEF1 (interaction protein for cytohesin exchange factors 1)
- IVD (isovaleryl-CoA dehydrogenase)
- IYD (iodotyrosine deiodinase)
- KCNAB1 (potassium voltage-gated channel subfamily A regulatory beta subunit 1)
- KCNJ16 (potassium inwardly rectifying channel subfamily J member 16)
- LIPG (lipase G, endothelial type)
- LMBRD1 (LMBR1 domain containing 1)
- LPCAT2 (lysophosphatidylcholine acyltransferase 2)
- LRRC2 (leucine rich repeat containing 2)
- LYRM9 (LYR motif containing 9)
- MATN2 (matrilin 2)
- MTCH1 (mitochondrial carrier 1)
- MUC15 (mucin 15, cell surface associated)
- NDFIP1 (Nedd4 family interacting protein 1)
- NPNT (nephronectin)
- PAX8 (paired box 8)
- PBXIP1 (PBX homeobox interacting protein 1)
- PDE8B (phosphodiesterase 8B)
- PEBP1 (phosphatidylethanolamine binding protein 1)
- PLPP3 (phospholipid phosphatase 3)
- PPP1R21 (protein phosphatase 1 regulatory subunit 21)
- RAPGEF3 (Rap guanine nucleotide exchange factor 3)
- RCBTB1 (RCC1 and BTB domain containing protein 1)
- REEP5 (receptor accessory protein 5)
- RIOX2 (ribosomal oxygenase 2)
- RNF146 (ring finger protein 146)
- SALL1 (spalt like transcription factor 1)
- SDC2 (syndecan 2)
- SENP8 (SUMO peptidase family member, NEDD8 specific)
- SLC25A23 (solute carrier family 25 member 23)
- SLC25A29 (solute carrier family 25 member 29)
- SLC26A4 (solute carrier family 26 member 4)
- SLC26A7 (solute carrier family 26 member 7)
- SLC41A1 (solute carrier family 41 member 1)
- SMAD9 (SMAD family member 9)
- SNRPN (small nuclear ribonucleoprotein polypeptide N)
- SNTA1 (syntrophin alpha 1)
- SNURF (SNRPN upstream open reading frame)
- SNX1 (sorting nexin 1)
- SORBS2 (sorbin and SH3 domain containing 2)
- ST6GAL2 (ST6 beta-galactoside alpha-2,6-sialyltransferase 2)
- STX12 (syntaxin 12)
- TCTA (T cell leukemia translocation altered)
- TG (thyroglobulin)
- TMED4 (transmembrane p24 trafficking protein 4)
- TMEM245 (transmembrane protein 245)
- TMEM50B (transmembrane protein 50B)
- TMT1A (thiol methyltransferase 1A)
- TOB2 (transducer of ERBB2, 2)
- TOM1L2 (target of myb1 like 2 membrane trafficking protein)
- TPMT (thiopurine S-methyltransferase)
- TPO (thyroid peroxidase)
- TRMT9B (tRNA methyltransferase 9B (putative))
- TSHR (thyroid stimulating hormone receptor)
- TSPYL1 (TSPY like 1)
- TXNL1 (thioredoxin like 1)
- USP54 (ubiquitin specific peptidase 54)
- UST (uronyl 2-sulfotransferase)
- VSTM4 (V-set and transmembrane domain containing 4)
- WSCD2 (WSC domain sialate O sulfotransferase 2)
- ZBTB4 (zinc finger and BTB domain containing 4)
- ZCWPW2 (zinc finger CW-type and PWWP domain containing 2)
- ZMYND11 (zinc finger MYND-type containing 11)
- ZNF135 (zinc finger protein 135)
- ZNF804B (zinc finger protein 804B)
- ZSCAN18 (zinc finger and SCAN domain containing 18)

Gene list: LINC01135
